Organism: Homo sapiens
Source: Enrichr library Transcription Factor PPIs
Set type: proteins that physically interact with the named protein or belong to its complex

Genes (27):
AKT1, CEBPA, ELAVL1, EP300, HDAC3, HDAC5, HHEX, JUN, KAT2A, LMO2, MAPK1, MED1, PML, POU1F1, POU2AF1, PPARA, RARA, RUNX1, RXRA, SPI1, SRF, STAT3, TAL1, TCF3, ZBTB16,
ZBTB32, ZFPM1

Set: GATA2
